Organism: Homo sapiens
Source: Harmonizome dataset TISSUES Text-mining Tissue Protein Expression Evidence Scores
Set type: tissue
Association: protein-tissue associations from automated text-mining of biomedical literature
Measurement: association by text-mining

Genes (1252):
TPM1, MAPT, TTN, RAD51, GSN, PFN4, NEB, PFN2, PFN1, SEPTIN5, CALD1, FMN1, TNNT2, DES, DNAH8, BFSP2, SEPTIN7, NEFM, PHF1, NEFH, GFAP, POTEI, RAD52, ACT, POTEF,
MYBPC2, CALM3, CALM2, CALM1, VCL, MYBPC3, MYLK, ACTG2, MYO5A, TNNI3, TMOD4, TMOD1, DNM2, ACTA2, MYL12A, MGAM, MAP2, FSCN1, ACTA1, TPM2, ACTG1, FN1, MAP4, CARMIL1, MYOM2,
TPR, YWHAQ, KRT8, PLS1, VASP, GUSB, SYNM, DSP, CHMP4B, WAS, CHMP4A, KRT81, FSCN2, LAMB3, FSCN3, ACTB, KRT18, NEBL, BFSP1, DMC1, MND1, KRT86, COL17A1, PHF6, PABPN1,
DIAPH3, RANBP2, SEPTIN6, SEPTIN9, TPM3, CRYAB, TMSB4X, DCTN1, CDK5, SEPTIN11, MSH6, ACTR2, VPS4A, TMOD3, GSK3B, CDH23, COBL, LARP6, KRT14, TUBA1A, CFL2, COL7A1, GAN, SEPTIN12, CDC42,
DNASE1, FLG, PCDH15, LAMC2, MPG, NEXN, CTTN, CHMP3, NUP153, SEPTIN3, KRT1, TNNI1, MYO6, ENO2, TNNT1, TNNT3, NUP214, LYZ, NFYB, PTPA, JUP, MYH6, EPB41, RECQL5, NUMA1,
ANLN, DMD, INA, RAD54B, ALPG, BRCA2, ALPP, TWF2, CHMP6, ALPL, TEKT2, CTPS1, MATK, OGT, PSMC3IP, TPM4, RGPD3, JMY, HAP1, ZP1, MYL2, MYH9, MYO1B, NES, VIM,
WDR1, MYO1A, SMARCA4, TNNI2, INF2, MYO10, MAP1B, SNCB, ANK1, MYPN, PRNP, KBTBD13, WHAMM, CSN1S1, PHF12, APOE, XRCC4, KRT9, APP, ZP4, MITD1, FLII, MYOZ1, HELQ, SEPTIN2,
MYOT, CHMP2A, TBCCD1, SCAMP3, TCAP, TTBK1, MYBPH, UTRN, KRT5, PPL, LMOD3, SYP, PXN, SMARCA2, KRT10, FTL, PPP1R12A, DMTN, F2, FTH1, DCN, ANKK1, NGF, ACP3, EZR,
MAVS, MYO1C, ARPC2, NHEJ1, ZP2, ALB, SIGLEC10, GC, FHOD1, NT5C1B, PSEN1, CORO1B, CDH1, SMARCA1, RAD54L, KRT16, F8, RDM1, RAC1, FLNA, NUP98, ZYX, ACTN2, RAC3, ELN,
MYH11, ATP6V0B, MYLK3, CD44, PPP1R18, CALCA, NID1, CFL1, LMNB2, FLNC, KRT6A, FMN2, TEKT4, ASPDH, MB, LGTN, TRIP10, SRRM1, RPS16, VILL, SEPTIN14, TRIP12, GLUL, SEPTIN8, DSTN,
UNC45B, SS18L1, RDX, ACTC1, EMD, ACTR1A, SRC, CAPZB, MSN, TAC1, MYL6, ZNF335, CRYGS, DNAAF10, MYBPC1, TCHH, NEDD8, HSPA4, IGKV1-17, RIGI, SLIRP, MAPRE1, KRT7, C16orf82, DSG1,
TSPO, BGN, KRTAP8-1, SDSL, MYH1, MYOM1, SDC2, RARA, RAD51C, TEKT1, CDK1, MYL3, PARG, FMNL1, TMEM114, MYPOP, SPIRE1, ARMC1, LMNA, ATP11A, S100A4, FMNL3, MYH2, RHOF, MBTPS2,
LBR, IAH1, SYCP2L, WASH7P, DBN1, WASHC1, CSNK2A1, DST, ESPN, TRPV1, RAD51AP1, MBP, WASH6P, KDELR1, PLS3, DCTN2, INS, GLE1, SALL4, CD99, LAMA3, TTR, DIAPH2, CA2, CACTIN,
KNG1, MEFV, PCNA, DNM1L, MYO1E, SNCAIP, KAT2B, PLEC, FBN2, TJP1, MYL9, MFAP2, NARS2, BAIAP2, CASP3, MCM8, PFKM, ITGB4, PTMS, TGM1, EEF1A1, SAP30, MYOM3, CYCS, RNASEH2A,
FBN1, CRYBB1, CBS, COX5B, NUP62, TEKT3, MAPK13, LIG4, KRT19, ZNF346, AKT1, SOD2, RANGAP1, HTRA1, ANKRD2, TMA7, EFHC2, HSF4, VWF, LMNB1, BRWD1, EXO1, XPO1, CDH2, SNRNP40,
PAK1, PLAGL2, HNRNPDL, NUP107, BOLL, B3GAT1, USP9X, SYN1, PTGDR, AGPS, RNASE1, ZP3, KIF1A, CRYBG1, ROCK1, COA8, RAD18, CD2AP, ANXA2, KIN, ITGA6, NDUFA12, MFN2, MYB, ADH1A,
SNCG, PLK1, PKN1, CNN1, TNC, TNF, MMUT, HNRNPC, NCKIPSD, MYOD1, SMTN, AATF, AURKB, XRCC3, IQUB, NMS, CASP6, TOP1, NPS, LCMT2, XRCC2, FOS, SPATA22, DNAJB1, ROCK1P1,
HSPD1, ACHE, ACAN, MARCKSL1, MFN1, LSM4, UBE2V2, MARCKS, PLAT, MATN1, AIF1, CAST, SYCP1, DAZAP1, RD3, CAV1, FGF2, TEKT5, KRT6C, IFIH1, SYNPO2, DDX47, PES1, PPBPP1, DCAF7,
MMP10, LIMA1, CRYAA, ZNF197, CD34, GAPDH, AMPH, EIF6, HSPA8, POLL, LAMP1, NDUFB11, KITLG, CXCL17, MMP2, RAB11FIP3, LMOD2, SEPTIN4, ITGA2, CRYBB2, CLPX, CTSL, COPS2, MMP9, DEDD2,
SSNA1, ALYREF, DEDD, PRC1, PLEKHB1, WASL, FBP1, HSPA9, TUBA3D, RBFOX3, SEPTIN1, EIF3G, PLN, TMSB10, CAPG, CHGA, PSMD2, RAB9A, TECTB, OCLN, JUN, SLC3A2, CD79A, LOXL1, SH3GLB2,
PDC, CAT, MRE11, EEF1A1P6, EEF2, S100B, APRT, LATS1, ACTR3, BAG2, SCP2, TSGA10, TUBA3C, KRT39, CIB3, SST, RPAP3, OPRM1, PALB2, OTUB2, MYO9B, EPS8, WRNIP1, PAK3, ZNF830,
KRT17, LTF, CDC42EP4, JMJD6, USH1G, CDC14A, GLB1, FABP9, CLEC3A, MARCHF7, CAPN3, ASIC3, KRT6B, UBE2N, IDH2, ATP6V0C, TRIM32, PPP1R14A, ARL8B, GSK3A, FTCD, CRYBB3, USP13, GNB4, KHDRBS3,
DHRS2, DBR1, TNFRSF14, PTDSS1, AMPD3, ACTN1, SVIL, OOSP1, RCSD1, PIN1, TRIM24, ARHGAP1, SNORA29, SPTB, TP53, DNMT3L, RPS28, CLEC2B, CRYBA2, TUBB, CLEC10A, SPEG, TAP2, PHACTR4, ZNF266,
CPAMD8, NBPF1, GSE1, ARPP21, CRADD, NEFL, YME1L1, HSP90AA1, MYO9A, CASQ1, PRDX6, MYO7A, CHMP4C, CSRP3, NR1D1, KRT13, PDYN, HSPB1, PLIN4, DHX40, ITGB1, SNCA, GREM2, CHIA, GRXCR1,
SMTNL1, CDC42EP3, BCHE, SYNPO, OPCML, FUZ, HMGA1, NUP93, GMEB1, IPPK, SPAST, RAC2, DNAH9, PALLD, POMC, RNF115, CTTNBP2, RTF1, KRT20, SRF, PHB1, RNF135, PSTPIP1, CS, PPT2,
CAPN2, SEBOX, TOX, AMPD2, CDCA4, NBPF8, PRPF40B, SRPX, CASP8, NLN, MASP1, CDIPT, CILK1, LORICRIN, CRYBA4, EVL, PDCL, NXF1, PCLO, CA4, RANBP1, TNS1, EIF4A3, ADAP2, ATF3,
NUTF2, RENBP, IL1B, RAD21, ILK, ITGB8, IVL, TAGLN, GSTA2, PELO, CLPTM1, DNTT, H1-7, SET, BCS1L, PCNT, MPRIP, KRT2, RANBP10, MYOG, RPIA, HDAC6, BDNF, RAP2B, RAB1B,
MYH7, SNX9, TANC1, FYN, LAMB2, SAR1A, DDX19B, PPP3CA, KIF5B, CTSS, ETV7, ARF3, CNR1, ARHGAP8, RTKN, PKM, SPARC, CDC42EP5, LUM, CD68, SCIN, WARS1, PKLR, BLOC1S2, SNX3,
WRAP73, RTP1, PPP1R9B, HDX, SPAG1, ARHGEF18, PDHX, EXOC6B, GSTA3, CSH1, CSMD1, GSTA4, OBSCN, TENT5D, GSTA1, H3-3B, H3-3A, THY1, CLASP1, AMPD1, PSMC3, PPP1R12C, YY2, CALR, ARPC1A,
PIWIL1, CASQ2, JPT2, BAIAP2L1, B2M, MINK1, PTPN3, DRC4, TYR, CTSD, TPPP, TBPL1, FADD, MEI1, CSH2, NEURL1, CSPG5, MARS1, GOLPH3, NF2, RMND5A, LIN7A, SLC6A16, CSNK1D, TGFBI,
LDB3, DIXDC1, FRY, MYH13, TNFRSF1A, FOXG1, CLIP1, UBE2S, ASIC5, CEP135, SYNE3, HTT, SMN1, ANAPC13, NPR1, BANF1, RPL22, TP53INP1, ATP12A, STMN1, SLC37A1, NBPF10, NPEPPS, ADORA1, AQP4,
GNPDA1, ATP4A, AXIN2, CCIN, TMOD2, NME6, GJA8, MS4A2, RNASE3, GPI, STX8, SRM, DGAT1, IGHE, HLA-DRB5, CA8, ADGRL1, CTSA, BIK, DTX1, COX11, CNTN2, ORMDL3, PSPC1, MRPL27,
PDS5B, UGP2, SLC5A8, GPC2, MRPL58, CD63, CD4, ACAA2, CACNA1B, YBX2, FEV, ATP9B, TMBIM6, AGO1, PGLS, PAFAH1B1, SKP1, IL4, SF3B3, SERPINB6, CFAP410, ALK, AGK, USP4, PAOX,
NEDD1, HRH1, GZMK, EPX, ATP5F1A, RDH11, DNAJC22, IL5, TTC6, HLA-DRB1, TECR, CUL1, FOXP3, GNL2, REEP5, PGM2, SPTSSA, IGHV4-31, RCOR1, PPP6C, LOX, PPP5C, RBM14, PPP3CC, KALRN,
PPP2CB, ACAA1, ISYNA1, CCL17, PRKN, GNL1, PPEF1, RNASE2, PPP1CB, PRPF19, PPP3CB, SLC6A9, NELFCD, GZMM, SERPINA4, CHTF18, RBBP9, MSMB, SLC6A5, PIGC, HCCAT5, PPP1CC, HACL2, IQGAP3, ME3,
PPP3R2, ESCO1, PMS2P1, SLC6A18, ICAM1, NDUFAB1, SNTN, BTF3, RPS12, DENND2B, SLC6A17, PHIP, PPP4C, CD80, PAPSS1, SLC6A12, SMARCC1, RPS15A, SLC6A13, HLA-DRB4, FCER1A, TTC1, PPP1CA, MIS18BP1, LPCAT3,
ETFA, PRG2, RPL3, MCRIP2, H3-7, GPAM, NCAPD2, EDF1, API5, TPT1, MDH1, GLRX, PTGDR2, ATP5F1E, SRSF10, SRSF1, COX4I1, STIL, SLC6A14, PTGDS, ALDH18A1, ADGRG6, TGFB1, HK2, SDAD1,
AP1M1, CD40LG, TM4SF1, MPO, RPL32, CCR3, ADK, CMA1, EIF3H, SMR3B, SMCP, RBX1, DPP10, CD86, CDSN, UCK1, MIOX, AGAP3, TUBA1C, UCKL1, ASAP3, PSMG4, CCL22, RNASET2, MRS2,
IL13, SLC6A20, CSF2, LGR5, TFDP3, YWHAB, FCER2, WDR11, UCK2, AKTIP, SLC6A15, IDH1, ADH4, RAB1A, SDHC, PI3, HLA-DRB3, FBLL1, XPR1, CAP2, PDHA1, NOBOX, TBX21, VIT, ENTPD8,
ATP5F1B, NLRP2, HLA-DPB1, PIGY, LSM1, VPS11, DECR1, PIKFYVE, LEFTY1, PSPH, TSLP, SLC6A11, FA2H, NPB, GATA3, ESF1, AGL, ADH1B, PGD, ROS1, DGAT2L6, SLC43A2, BUB1B, ADAD1, CLMP,
CD40, DDB2, IL4R, TXN, TEAD2, SMARCB1, SLC6A8, MDH2, HM13, CCL11, SLK, TPRG1L, UBA1, ENTPD3, HLA-C, TSKU, NFYC, IL2RA, HLA-DQB3, SPTSSB, MPI, NQO1, TMPRSS11D, HLA-DQA1, VMAC,
GSTM1, RPS3, INPP5A, CTLA4, SLC6A19, DNAJC10, UGDH, AUH, LEFTY2, ELF5, PALD1, CTSK, NTF4, IL7R, SCGB1A1, ATP5PO, ADAM33, CIB1, NSMCE2, EHF, HPX, RARG, DNMT3B, LAP3, CD164,
CD19, DGAT2, IL10, MICU1, PPME1, PPA1, FLAD1, SRSF2, NCAPD3, PSMD13, RAB2A, MAZ, TESMIN, CAP1, SYNE2, H2BC26, H2BC18, RGPD1, POU2AF1, H2BC9, H2BC5, HMGB2, H2BC1, IL17C, ARHGEF12,
CXCL8, LAG3, SCAMP1, GALE, EIF5A, H2BC7, H2BC4, CCL13, IMPA1, ABCB6, PPT1, PPP2CA, SIL1, PRAMEF10, PSMG3, CD69, SFTPD, SLC25A18, DDB1, TAF8, OMA1, F12, FANCM, NPLOC4, ARHGEF16,
HRK, ACE, MPZL1, CD82, STAT6, CSF2RB, PHB2, ACAT1, GNE, PARM1, UQCRC2, LXN, PGAM2, CRK, SFTPB, TNFSF4, FKBP1A, STAG3, SAE1, PCSK2, CXCL10, PEF1, SMC5, MANBA, ERCC5,
GPC1, H1-1, SDF4, SNHG12, UQCRC1, ME1, FXYD5, EIF2B2, PGAM1, ACO2, ENTPD1, GP2, SLC6A6, HFM1, PRAMEF6, BPGM, CLTA, SHMT1, COASY, MED28, AQP7, SLC6A3, GPT, SMC1B, IL21R,
GOLIM4, LY6E, MEGF6, CD1D, BMP1, XDH, YY1, TSR1, ZNF410, DYRK1A, GPR139, DERA, CMPK1, EIF3F, DLX3, CD274, MMP11, SLC27A5, CENPA, DNAJC5, ANXA4, A2M, COLQ, ABCG5, NEIL2,
HRH4, PEAR1, RAB11B, HMGCR, NADK, GLYATL1, YKT6, OR10T2, SLC35E2B, RAB3D, LGALS4, PIGG, MTSS1, KIFBP, MBL2, ERG, COPB2, FEN1, STPG1, AP1M2, ASIP, EIF3E, ARAF, PURA, SACK1H,
CASS4, CYP4A22, RAB17, UBE2K, FETUB, CHL1, PCK2, AP2M1, ACSL1, SEC24B, TLR2, PHGDH, KIR2DL3, DAD1, PTGIS, SENP6, HLA-DQB1, PCK1, BSX, EXOC7, WFDC2, IL13RA1, SCN3A, PPBP, PABPC1,
SOS1, PEX1, CEACAM1, C3AR1, HLA-G, EPRS1, PARP1, SERPINE2, EIF2AK3, TAGAP, CLPP, SP6, PLEK, UNK, PVALB, SIN3B, TLR4, PER1, NAA15, TRPA1, MNS1, SCGB2A1, TNFRSF18, DEGS1, SERPINB8,
ACP2, WNT10A

Set: stamen
The floral organ that produces pollen; consisting of an anther and filament. (BRENDA Tissue and Enzyme Source Ontology, BTO_0001559)
